Set: vascular dementia
Species: Homo sapiens
Database: Harmonizome dataset DISEASES Text-mining Gene-Disease Association Evidence Scores
Description: A dementia that involves impairments in cognitive function caused by problems in blood vessels that feed the brain. (Human Disease Ontology, DOID_8725)
Set type: disease
Association: gene-disease associations from automated text-mining of biomedical literature
Measurement: association by text-mining

Genes (174):
APOE, NOTCH3, NOTCH4, BCHE, ADAMTS2, ACHE, MIXL1, CHAT, PHLDB2, COLQ, MAPT, PSEN1, NAA50, IDE, ACE, MTHFR, KCNJ13, ECE2, APP, AAK1, SOD2, BDNF, TRIM65, ALB, TXNDC9,
SST, SYP, B4GALNT2, MBP, INS, IL1B, FABP3, TREX1, PSEN2, IVD, NEFH, CLASP2, MAOB, CHRM1, MAP2, CRP, NGF, IL6, GPX5, GPX4, CST3, MMP2, GPX1, TIMP4, BACE1,
GSTO1, ZAP70, RPGRIP1L, NPS, ECE1, LHFPL5, AOC2, CHRNA4, CAT, PCMT1, POFUT1, ANGPT4, CAMK2G, PPP1R12A, ACRV1, KCNA6, GAP43, ENO2, NRGN, SULT2A1, CRH, PASK, MMP9, TBX3, AGER,
SMUG1, GUCA2A, SERPINB1, RETREG1, TTR, SLC17A7, TNFRSF19, XRCC6, NINJ2, COL4A1, APOA1, PON1, CP, S100B, FBXO44, GET1, SLC18A3, ITM2B, KLK6, NEFM, AGT, CDR2, PRRC2A, HCN1, DR1,
TF, HTR1A, CA4, AIF1, APOB, CTPS1, CYP46A1, JAG1, YWHAG, SREBF2, CYP2D7, DCX, C5AR2, SLC6A6, PEX14, IGF1, CYP2D6, GRIN1, AOC3, PHF1, RNPEP, DBH, UBE2K, RBPJ, MAP4,
GFAP, MPIG6B, STK39, IMPA1, PENK, CHGA, PLG, AKT1, CASP3, COL14A1, NOS3, MANF, TNFSF14, TNF, MT3, PPAN, DECR1, CSMD1, HCN2, GSR, MLYCD, DLL1, SAMD11, OCLN, BLMH,
IL1A, SYK, LY96, HSPA4, C1QB, ANXA6, TRIM47, CA1, PSMB4, DMRTA1, ADSS2, NPY, HES4, POMC, IARS1, TIMP1, TAGLN, LMAN1, TAC1, FEV, EIF4E, F8, UROD, DNM1
